Organism: Homo sapiens
Source: Probes & Drugs

Targets (11):
- MEN1 (menin 1): biochemical pActivity 4.55
- FBXO3 (F-box protein 3): biochemical pActivity 5.4
- KMT2A (lysine methyltransferase 2A): biochemical pActivity 4.55
- KDM4E (lysine demethylase 4E): biochemical pActivity 4.4
- IMPA1 (inositol monophosphatase 1): biochemical pActivity 6.7
- RORC (RAR related orphan receptor C): biochemical pActivity 4.88
- HTT (huntingtin): biochemical pActivity 4.95
- TP53 (tumor protein p53): biochemical pActivity 4.85
- USP2 (ubiquitin specific peptidase 2): biochemical pActivity 4.8
- GAA (alpha glucosidase): biochemical pActivity 4.55
- AMPC: biochemical pActivity 4.0

Compound: PD230217
